primary bacterial infectious disease
Danio rerio, Alliance of Genome Resources disease annotations

A bacterial infectious disease that results in infection by bacteria as a result of their presence or activity within the normal, healthy host, and their intrinsic virulence is, in part, a necessary consequence of their need to reproduce and spread.

Identifier: DOID:0050338
Synonyms: primary bacterial infectious diseases
Parent terms: is a bacterial infectious disease
Child terms with annotated genes: Buruli ulcer disease (1); salmonellosis (11); leprosy (48); legionellosis (7); brucellosis (5); Q fever (1); spotted fever (10); rhinoscleroma (9); listeriosis (2); Lyme disease (12); cholera (1); leptospirosis (7); Mycobacterium avium complex disease (25); plague (4); tuberculosis (163); syphilis (9); melioidosis (6); anthrax disease (2)
Evidence codes: IEA electronic annotation

Associated genes (8):
- duox (dual oxidase): implicated via orthology, IEA based on Duox (Dme)
- gli2a (GLI family zinc finger 2a): implicated via orthology, IEA based on ci (Dme)
- gli2b (GLI family zinc finger 2b): implicated via orthology, IEA based on ci (Dme)
- gli3 (GLI family zinc finger 3): implicated via orthology, IEA based on ci (Dme)
- ihha (Indian hedgehog signaling molecule a): implicated via orthology, IEA based on hh (Dme)
- ihhb (Indian hedgehog signaling molecule b): implicated via orthology, IEA based on hh (Dme)
- shha (sonic hedgehog signaling molecule a): implicated via orthology, IEA based on hh (Dme)
- shhb (sonic hedgehog signaling molecule b): implicated via orthology, IEA based on hh (Dme)

Further genes annotated to more specific terms (195):
ifng1r, egfra, ccl20a.4, abcb4, il1fma, ache, il6, stat1b, adipoqa, cyba, ada, bfb, marco, antxr2b, il12ba, gbe1b, sp100.1, zgc:123107, mhc2dcb, mhc1uba, tlr2, ccl35.2, tlr8b, mhc1lba, nfkbiab,
tlr5b, tlr1, nfkbiaa, foxp3a, mhc2dga, lta, il23r, si:ch211-241b2.5, ggt1b, ccl35.1, mhc2dbb, mif, ccl38.1, cftr, cxcl8b.3, akt1, alox5b.2, il12bb, cxcl8b.1, sp100.3, egfrb, mhc2dgb, ggt1a, c3a.2, chia.3,
il17a/f3, ifngr2, si:dkey-78a14.5, ido1, mhc1lfa, chia.1, crp5, il10, spp1, ccl38.6, mbl2, cd86, vdra, hbl1, c3a.1, tap1, ccl20l, ccr11.1, si:busm1-194e12.8, nod2, ifngr1l, ada2b, ccr2, cishb, si:rp71-1f1.5,
cfb, rorc, gstm.1, c3b.1, gbp1, tncb, alox5b.3, chia.4, il15, gbe1a, hbl2, mhc1zja, nfe2l2b, itih3b.2, itih3b.1, hbl4, ptpn22, irak1, nfe2l2a, mmp9, rorca, si:dkeyp-30d6.2, adipoqb, tlr4ba, sp100.4,
stat1a, nrg1, mhc1zfa, apcs, zgc:101040, atf3, crp7, il17a/f1, dusp14, chia.2, mhc1lea, si:ch211-195h23.3, havcr2, chia.5, alox5b.1, si:dkey-78a14.4, crp3, cyp27b1, gc, cisha, cd209, foxp3b, slc11a2, ada2a, f2,
cd40lg, c3a.4, il1b, crp4, antxr2a, si:ch73-59p9.2, c3a.3, c3a.6, jun, il17a/f2, zgc:174904, il12rb1, tirap, gstt1a, rorcb, si:zfos-411a11.2, ifng1, gzma, cd40, gstm.2, nefla, tnfa, mhc1zda, cd36, mhc1laa,
rorab, roraa, il6r, tnfb, ccl20b, cyp2y3, gstt1b, mhc2dab, ifnphi2, il4r.1, tap2c, zgc:103601, tnca, vdrb, si:dkey-222h21.12, ifnphi3, c3b.2, tap2a, nos2a, alox5a, tap2t, tlr5a, irak3, mhc1uma, nos2b,
tnfrsf1b, cfbl, ccl20a.3, ddit3, si:ch73-236c18.3, il22, mhc1lca, serpinf1, ccl39.6, cxcl8a, tlr9, mhc1zea, neflb, mhc1zca, mhc2d8.45b1, crp6, il13, mhc2daa, tlr8a, mhc1zba
